Gene group: Myosin heavy chains, class XVI (MYO16)
Species: Homo sapiens
Database: HGNC gene groups
Identifier: HGNC group 1106
Parent terms: subgroup of Myosin heavy chains

Members (1):
- MYO16 (myosin XVI)
